PD178956
Homo sapiens, Probes & Drugs

Targets (6):
- CYP1A2 (cytochrome P450 family 1 subfamily A member 2): biochemical pActivity 8.15
- CYP2D6 (cytochrome P450 family 2 subfamily D member 6 (gene/pseudogene)): biochemical pActivity 6.34
- CYP2C9 (cytochrome P450 family 2 subfamily C member 9): biochemical pActivity 7.02
- CYP2C19 (cytochrome P450 family 2 subfamily C member 19): biochemical pActivity 8.15
- CYP3A4 (cytochrome P450 family 3 subfamily A member 4): biochemical pActivity 6.46
- CYP19A1 (cytochrome P450 family 19 subfamily A member 1): biochemical pActivity 8.15
